# axonal growth cone

Organism: Homo sapiens
Source: Harmonizome dataset COMPARTMENTS Curated Protein Localization Evidence Scores
Set type: cellular component
Association: protein-cellular component associations by integrating evidence from manual literature curation
Measurement: association by literature curation

The migrating motile tip of a growing nerve cell axon. (Gene Ontology, GO_0044295)

Genes (14):
SNAP25 FKBP4 GPM6A COBL NRXN1 SHTN1 MAPK8IP1 APC TRPV2 PARD3 EPHA4 BOC LMTK1 PTCH1
